protein-stability
Homo sapiens, Harmonizome dataset Phosphosite Textmining Biological Term Annotations

Set type: biological term
Association: protein-biological term associations by occurrence of biological term in abstracts of publications describing phosphosite on protein
Measurement: association by text-mining

Genes (135):
AGAP2 AKT1 AR ARHGDIA ARID4A ASF1A ASF1B ATG13 ATXN1 ATXN10 ATXN3 BBC3 CANX CASP8 CCND1 CDC6 CDK2 CDKN1A CDKN1B CDKN2A CETN2 CFL1 CLK2 COPS6 CRY1
CTNNB1 CYCS DAB1 DIAPH1 DLG1 DNMT1 DUSP5 DZIP1 E2F1 EEF1A1 EEF1A2 EIF2S1 ELAVL1 EP300 ERMN ESR1 FBXL2 FBXW7 FBXW8 FOSL1 FOXL2 FOXO1 GPR15 GPSM3 GSK3A
GSK3B HES1 HSP90AA1 HSPB6 IFNAR1 INPPL1 IRS1 IRS2 ISCU JUN JUNB KDR MAOA MAPK1 MAPK14 MAPK3 MAPK7 MAPK8 MAPT MDM2 MDM4 MEF2C MEX3B MSX2 MTOR
MYC MYL9 MYOD1 NCSTN NDE1 NEDD4L NFATC2 NFE2L2 NIBAN1 NINL NKX3-1 NR0B2 NR4A1 PDX1 PINK1 PINX1 PLEKHG5 PML PPARA PPARGC1A PRKAA1 PRKCA PRKN PTTG1 RB1
RPS6 RPS6KA1 RPS6KB1 RUNX2 RUNX3 SH3KBP1 SKI SLC25A4 SLC6A4 SNAI2 SOX2 SPRY2 STXBP1 SUFU TBX21 TFAP2A TGFBR2 TIAM1 TOPORS TP53 TP73 TRAF4 TUBB TUBB2B TUBB3
TUBB4A TUBB4B UHRF1 ULK1 USP10 VHL WDR77 WEE1 YAP1 ZFHX3
